Organism: Homo sapiens
Source: GeneSigDB
Tissue: Breast
Study organism: Human
Platform: affy_U133Plus2
Source paper: PMID 18698033, tableS1-PLAU1

Genes (68):
- MMP3 (matrix metallopeptidase 3)
- GFPT2 (glutamine--fructose-6-phosphate transaminase 2)
- UBL5 (ubiquitin like 5)
- OLFML2B (olfactomedin like 2B)
- ATP5IF1 (ATP synthase inhibitory factor subunit 1)
- BASP1 (brain abundant membrane attached signal protein 1)
- RPL18 (ribosomal protein L18)
- EPB41L2 (erythrocyte membrane protein band 4.1 like 2)
- CADM1 (cell adhesion molecule 1)
- ATP6V1B2 (ATPase H+ transporting V1 subunit B2)
- PDLIM7 (PDZ and LIM domain 7)
- ZNF518A (zinc finger protein 518A)
- PDGFRB (platelet derived growth factor receptor beta)
- ACAN (aggrecan)
- ISLR (immunoglobulin superfamily containing leucine rich repeat)
- GPHRB (golgi pH regulator B)
- FKBP14 (FKBP prolyl isomerase 14)
- ENC1 (ectodermal-neural cortex 1)
- BMP1 (bone morphogenetic protein 1)
- NID1 (nidogen 1)
- MFAP2 (microfibril associated protein 2)
- TGFB2 (transforming growth factor beta 2)
- THY1 (Thy-1 cell surface antigen)
- DNASE1L1 (deoxyribonuclease 1 like 1)
- BCL3 (BCL3 transcription coactivator)
- PPP1R15A (protein phosphatase 1 regulatory subunit 15A)
- SNAI2 (snail family transcriptional repressor 2)
- PARVA (parvin alpha)
- GLB1 (galactosidase beta 1)
- COL3A1 (collagen type III alpha 1 chain)
- PDGFB (platelet derived growth factor subunit B)
- GREM1 (gremlin 1, DAN family BMP antagonist)
- CAP1 (cyclase associated actin cytoskeleton regulatory protein 1)
- TRAM2 (translocation associated membrane protein 2)
- OSMR (oncostatin M receptor)
- BICD2 (BICD cargo adaptor 2)
- MXRA8 (matrix remodeling associated 8)
- TRIM33 (tripartite motif containing 33)
- PLAU (plasminogen activator, urokinase)
- CPNE1 (copine 1)
- ULK1 (unc-51 like autophagy activating kinase 1)
- JPH2 (junctophilin 2)
- ANGPTL2 (angiopoietin like 2)
- NOL8 (nucleolar protein 8)
- PDLIM3 (PDZ and LIM domain 3)
- COL6A1 (collagen type VI alpha 1 chain)
- EPHB4 (EPH receptor B4)
- TNFRSF12A (TNF receptor superfamily member 12A)
- OFD1 (OFD1 centriole and centriolar satellite protein)
- FAP (fibroblast activation protein alpha)
- RPS27A (ribosomal protein S27a)
- MMP14 (matrix metallopeptidase 14)
- ADAM12 (ADAM metallopeptidase domain 12)
- COL5A2 (collagen type V alpha 2 chain)
- SDS (serine dehydratase)
- VDR (vitamin D receptor)
- NBL1 (NBL1, DAN family BMP antagonist)
- MEF2A (myocyte enhancer factor 2A)
- STAB1 (stabilin 1)
- DBN1 (drebrin 1)
- MYO1B (myosin IB)
- EPYC (epiphycan)
- TAGLN (transgelin)
- CTSA (cathepsin A)
- DDR2 (discoidin domain receptor tyrosine kinase 2)
- TPST2 (tyrosylprotein sulfotransferase 2)
- ANKRD46 (ankyrin repeat domain 46)
- SERPINH1 (serpin family H member 1)

Signature: Breast_Desmedt08_68genes_PLAU_Module
Supplementary Table 1-PLAU Gene Module; Tumor invasion gene module; the module was populated by genes being significantly correlated to PLAU a well-known tumor invasion-related gene  as determined by a cross-validation strategy in a meta-analytical framework 
